aa-861
Homo sapiens, DSigDB

Evidence: PubChem bioassay activity

Targets (24):
- AHR (aryl hydrocarbon receptor): Potency 11.8832 uM; AhR Potency (uM) 12.5873 uM
- ALDH1A1 (aldehyde dehydrogenase 1 family member A1): Potency 1.7783 uM; Potency 14.1254 uM
- AR (androgen receptor): AR Potency (uM) 26.6032 uM; Potency 26.6032 uM; Ratio Potency (uM) 26.8325 uM
- ATXN2 (ataxin 2): Potency 19.9526 uM
- BAZ2B (bromodomain adjacent to zinc finger domain 2B): Potency 39.8107 uM
- CACNA1H (calcium voltage-gated channel subunit alpha1 H)
- CBX1 (chromobox 1): Potency 31.6228 uM
- CYP1A2 (cytochrome P450 family 1 subfamily A member 2)
- CYP2C19 (cytochrome P450 family 2 subfamily C member 19): Potency 5.0119 uM
- CYP2C9 (cytochrome P450 family 2 subfamily C member 9): Potency 5.0119 uM
- CYP2D6 (cytochrome P450 family 2 subfamily D member 6 (gene/pseudogene)): Potency 31.6228 uM
- CYP3A4 (cytochrome P450 family 3 subfamily A member 4): Potency 0.7943 uM
- EHMT2 (euchromatic histone lysine methyltransferase 2): Potency 17.7828 uM; Potency 18.8876 uM; Potency 31.6228 uM
- ESR1 (estrogen receptor 1): ER Potency (uM) 14.3968 uM; Potency 14.9601 uM
- GAPDH (glyceraldehyde-3-phosphate dehydrogenase)
- GLS (glutaminase): Potency 11.2202 uM
- KCNK3 (potassium two pore domain channel subfamily K member 3)
- MAPT (microtubule associated protein tau): Potency 19.9526 uM
- MPHOSPH8 (M-phase phosphoprotein 8): Potency 31.6228 uM
- NFE2L2 (NFE2 like bZIP transcription factor 2): Potency 23.7083 uM; Ratio Potency (uM) 27.6418 uM
- PPARG (peroxisome proliferator activated receptor gamma): Potency 29.847 uM
- RGS4 (regulator of G protein signaling 4): Potency 23.7781 uM
- TDP1 (tyrosyl-DNA phosphodiesterase 1): Potency 16.3601 uM
- VDR (vitamin D receptor): Potency 39.8107 uM; Potency 50.1187 uM
